microRNA set: GO0030178 negative regulation of wnt receptor signaling pathway
Species: Mus musculus
Database: miEAA, miRWalk GO mature

microRNAs (30):
mmu-miR-758-3p mmu-miR-294-3p mmu-miR-295-3p mmu-miR-301b-3p mmu-miR-17-5p mmu-miR-195a-5p mmu-miR-15a-5p mmu-miR-425-5p mmu-miR-541-5p mmu-miR-34b-5p mmu-miR-293-3p mmu-miR-449a-5p mmu-miR-27b-3p mmu-miR-16-5p mmu-miR-181a-5p mmu-miR-223-3p mmu-miR-290a-3p mmu-miR-9-5p mmu-miR-19b-3p mmu-miR-24-3p mmu-miR-26a-5p mmu-miR-122-5p mmu-miR-7b-5p mmu-miR-30e-5p mmu-miR-29b-3p
mmu-miR-134-5p mmu-let-7b-5p mmu-miR-292a-3p mmu-miR-291a-3p mmu-miR-324-3p
